Organism: Drosophila melanogaster
Source: Alliance of Genome Resources disease annotations
Evidence codes: IEA electronic annotation

Associated genes (1):
- Cisd2 (CDGSH iron sulfur domain 2): implicated via orthology, IEA based on CISD2 (Hsa)

Disease: Wolfram syndrome 2
An autosomal recessive neurodegenerative disorder characterized by diabetes mellitus, high frequency sensorineural hearing loss, optic atrophy or neuropathy, and defective platelet aggregation resulting in peptic ulcer bleeding. It has material basis in autosomal recessive inheritance of homozygous or compound heterozygous mutation in the CISD2 gene on chromosome 4q24.
Identifier: DOID:0110630
Synonyms: CISD2-RELATED CONDITION; WFS2
Parent terms: is a autosomal recessive disease; is a sensorineural hearing loss; is a Wolfram syndrome; is a mitochondrial metabolism disease; is a Premature Aging
